Organism: Mus musculus
Source: miEAA, miRWalk Pathways mature

microRNAs (64):
- mmu-let-7b-5p
- mmu-let-7d-5p
- mmu-miR-101a-3p
- mmu-miR-106b-5p
- mmu-miR-122-5p
- mmu-miR-124-3p
- mmu-miR-125b-5p
- mmu-miR-126a-3p
- mmu-miR-133a-3p
- mmu-miR-133a-5p
- mmu-miR-136-5p
- mmu-mir-137
- mmu-miR-141-3p
- mmu-miR-145a-5p
- mmu-miR-146a-5p
- mmu-miR-148a-3p
- mmu-miR-148b-3p
- mmu-miR-149-5p
- mmu-miR-152-3p
- mmu-miR-155-5p
- mmu-miR-15a-5p
- mmu-miR-16-5p
- mmu-miR-17-5p
- mmu-miR-181a-1-3p
- mmu-miR-181a-5p
- mmu-miR-190a-5p
- mmu-miR-195a-5p
- mmu-miR-19b-3p
- mmu-miR-1a-3p
- mmu-miR-200b-3p
- mmu-miR-200c-3p
- mmu-miR-206-3p
- mmu-miR-20a-5p
- mmu-miR-210-3p
- mmu-miR-219a-5p
- mmu-miR-21a-5p
- mmu-miR-22-3p
- mmu-miR-223-3p
- mmu-miR-24-3p
- mmu-miR-26a-5p
- mmu-miR-297a-5p
- mmu-mir-29a
- mmu-miR-301b-3p
- mmu-miR-30a-5p
- mmu-miR-30d-5p
- mmu-miR-30e-5p
- mmu-miR-324-3p
- mmu-miR-340-5p
- mmu-miR-34a-5p
- mmu-miR-34b-5p
- mmu-miR-34c-5p
- mmu-miR-362-5p
- mmu-miR-381-3p
- mmu-miR-425-5p
- mmu-miR-449a-5p
- mmu-miR-451a
- mmu-miR-495-3p
- mmu-miR-497a-5p
- mmu-miR-503-5p
- mmu-miR-541-5p
- mmu-miR-709
- mmu-miR-758-3p
- mmu-miR-7b-5p
- mmu-miR-9-5p

microRNA set: mmu04722 Neurotrophin signaling pathway
